Organism: Homo sapiens
Source: ChEA3 tissue library, breast
Content: genes co-expressed with the factor in samples of this tissue

Co-expressed genes (300):
RP11-330L19.2 LY9 CTLA4 RP11-267J23.1 CENPC RP11-2H8.4 RP4-742C19.12 RP11-490K7.1 RBM44 UBA52P7 RP5-934G17.6 SPOCK2 RP11-342M1.6 MTCYBP3 PPIAP16 RP11-434C1.6 MARK3P3 RPL23AP30 AHCYP8 BNIP3P38 LYPD8 RPL21P43 XXBAC-B476C20.10 BTF3P5 AC000374.1
HNRNPA1P73 TOX OR4Q3 CYLC2 RPL21P66 MUC21 TRAV8-2 SBF1P1 DUTP1 RP11-713H12.2 MTND6P18 CYCSP38 ACTMAP KRT18P32 GAPDHP27 RIPOR1 APOBEC3G RPL31P59 HNRNPKP2 PHF13 RP11-162A23.5 MTR ARIH1 RP11-488L18.1 PCNPP5
IMPDH1P4 CTC-458A3.1 PBXIP1 PTH2 TDRD3 ARFRP1 EEF1A1P21 VN1R1 CTD-2014B16.2 RP11-382J24.2 CERKL AMZ2P1 RP11-57C13.5 AGGF1P1 RPL31P7 FTH1P4 PRKXP1 MYL6P5 CLEC19A RP3-468K18.7 CCR6 CTC-543D15.1 FDPSP3 AP000354.2 RP11-366I13.3
ALG1 ZBP1 RP11-92K2.2 AMY2A CTD-2576F9.1 RPL31P63 CALML6 CD40LG RP11-613M5.2 NCKAP1L RPL21P33 GXYLT1P6 STK38 CTR9 RP11-777J24.1 UROC1 SBF1 FAM216B RP11-278L15.6 TRGV3 CD6 USH1G PTPRC HNRNPKP1 EEF1A1P2
HLA-DQB2 SIGLEC14 MCTP2 CEP85L MYL6P3 IL9RP3 EEF1A1P22 GZMA CTB-50L17.2 CCR7 EEF1A1P20 CD28 RDH8 GNL1 PTPN22 ZBTB43 LRRC47 RP11-118F2.2 ILRUN ZZEF1 HSD17B8 GAPDHP74 RP11-368J21.3 SLC22A9 RP11-203F10.6
AC006335.11 TRBC2 AC073052.1 TBC1D27P EEF1A1P8 IKZF1 RP11-23J18.1 TNFRSF4 RP11-339A7.1 SPATA21 RP11-193E15.4 GAPDHP67 RAC1P2 GPR65 JAK3 AC009414.1 ACSL6 RP11-380G5.3 GAPDHP68 GPR183 CLEC17A RP11-369K16.1 CLEC2D RP11-368M16.3 EEF1A1P24
APBB1IP TRAC NLRC5 CSRNP2 CD53 SPHK2 EEF1A1P1 CTB-33G10.1 UBXN1 FBXW12 PTK2B CRTAM EOMES RBBP8P1 RPS26P28 MTCO1P24 DOCK2 BTK EEF1A1P29 EEF1A1P38 USP50 STK17B TNFAIP8 PYHIN1 FTH1P23
TAGAP GAPDHP41 ZP2 CRB1 USP4 CD27 IRAK4 SNX20 HCLS1 TRAF1 SASH3 ALPK1 HELB ADCY10 PKD2L2 CD96 F5 SPATA2P1 ARRDC5 AL365202.1 NKG7 FOXI3 EEF1A1P3 GAPDHP71 RP11-56B16.2
CD48 ITGAL GAPDHP70 TRAF3IP3 POU2F2 SLAMF7 BBIP1 ADAMTS20 P2RY8 MS4A1 GAPDHP40 CCR8 IGHVII-28-2 ANKRD44 TIGIT WFDC8 BTN2A2 ZNF90P1 FTH1P21 IL2RB HSPA8P5 SEPTIN6 FCMR GAPDHP64 RPL4P5
SRRM5 TAFA2 CD38 AC010733.5 EEF1A1P14 CYTIP IFT88 PIK3CG P2RY10 IL10RA POU5F2 CD3E AC005086.1 PNPLA8 SP110 STAT4 CYLD PTPN7 HSPA1L EEF1A1P25 CD69 CLNK FTH1P3 GAPDHP25 IRAG2
GAPDHP58 CD22 N4BP2L1 DYDC2 FCRL1 IKZF3 ADGRD1 EEF1A1P4 FTH1P10 MYO1G IL12RB1 DNAAF6 HSPD1P6 APOBEC3D FYB1 TAF5 AC007325.3 AC023491.1 WDFY4 NOP53 IL16 IRF8 PPP1R16B TMPRSS6 BTLA
EVI2A RBM5 ANKRD7 RGPD3 IL7R SKAP1 NPM1P42 RP11-75L1.2 SELL RP11-99A14.1 ARSF WIPF1 DOCK10 RP11-693N9.2 ABCC1 LILRB1 HLA-G PABPC1P7 FAM78A HAUS3 IFT22 SLAMF6 CD2 NPM1P25 DOCK8

Transcription factor: SP140 (SP140 nuclear body protein)
